Coccidioides posadasii str. Silveira: curated Gene Ontology annotations
Source: UniProt-GOA
Evidence codes: EXP inferred from experiment; ISS sequence or structural similarity

beta-N-acetylhexosaminidase activity (molecular function, GO:0004563)
- HEX1 (Beta-hexosaminidase 1): enables, EXP PMID:20109094

metallocarboxypeptidase activity (molecular function, GO:0004181)
- ECM14 (Inactive metallocarboxypeptidase ECM14): NOT enables, ISS

signal peptidase activity (molecular function, GO:0009003)
- SEC11 (Signal peptidase complex catalytic subunit SEC11): enables, ISS

endoplasmic reticulum membrane (cellular component, GO:0005789)
- SEC11: located in, ISS

extracellular region (cellular component, GO:0005576)
- ECM14: located in, ISS

vacuolar membrane (cellular component, GO:0005774)
- CPSG_03427 (Vacuolar membrane protease): located in, ISS

vacuole (cellular component, GO:0005773)
- ECM14: located in, ISS
